Gene list: PLEKHG5
Species: Homo sapiens
Database: Enrichr library BioPlex 2017
Set type: proteins that physically interact with the named protein or belong to its complex
Resource: http://bioplex.hms.harvard.edu/

Genes (10):
- BTRC (beta-transducin repeat containing E3 ubiquitin protein ligase)
- FBXW11 (F-box and WD repeat domain containing 11)
- GNB4 (G protein subunit beta 4)
- PDP1 (pyruvate dehydrogenase phosphatase catalytic subunit 1)
- USP7 (ubiquitin specific peptidase 7)
- YWHAE (tyrosine 3-monooxygenase/tryptophan 5-monooxygenase activation protein epsilon)
- YWHAG (tyrosine 3-monooxygenase/tryptophan 5-monooxygenase activation protein gamma)
- YWHAH (tyrosine 3-monooxygenase/tryptophan 5-monooxygenase activation protein eta)
- YWHAQ (tyrosine 3-monooxygenase/tryptophan 5-monooxygenase activation protein theta)
- YWHAZ (tyrosine 3-monooxygenase/tryptophan 5-monooxygenase activation protein zeta)
